Organism: Mus musculus
Source: miEAA, GO Annotations indirect mature

microRNAs (14):
mmu-miR-124-3p mmu-miR-216a-5p mmu-miR-216b-5p mmu-miR-223-3p mmu-miR-26a-5p mmu-miR-301b-3p mmu-miR-329-3p mmu-miR-339-5p mmu-miR-34b-5p mmu-miR-362-3p mmu-miR-466i-3p mmu-miR-760-5p mmu-miR-7b-5p mmu-miR-9-5p

microRNA set: D2 dopamine receptor binding (GO:0031749)
